Organism: Rattus norvegicus
Source: Rat Genome Database disease ontology annotations
Evidence codes: ISO sequence orthology

Genes annotated directly (1):
- Esrrg (estrogen-related receptor gamma): ISO from OMIM; ISO from ClinVar PMID:25741868

Disease: congenital nonprogressive movement disorder with ataxia and eye movement abnormalities
A syndrome characterized by infantile hypotonia, delayed walking with an ataxic or unsteady gait, speech articulation difficulties, and ptosis, strabismus, or gaze palsies that has material basis in heterozygous mutation in the ESRRG gene on chromosome 1q41.
Identifier: DOID:0070790
Synonyms: CONMAE
Parent terms: is a autosomal dominant disease; is a syndrome
